Organism: Caenorhabditis elegans
Source: TransmiR v3, ChIP-seq

Level 1: binding at a predicted promoter (48):
- cel-mir-1020
- cel-mir-1829b
- cel-mir-2210
- cel-mir-2216
- cel-mir-2217b-3
- cel-mir-2221
- cel-mir-230
- cel-mir-238
- cel-mir-239a
- cel-mir-239b
- cel-mir-241
- cel-mir-243
- cel-mir-246
- cel-mir-249
- cel-mir-252
- cel-mir-253
- cel-mir-269
- cel-mir-34
- cel-mir-354
- cel-mir-356a
- cel-mir-46
- cel-mir-48
- cel-mir-4805
- cel-mir-4814
- cel-mir-4920
- cel-mir-4929
- cel-mir-4934
- cel-mir-51
- cel-mir-52
- cel-mir-53
- cel-mir-5545
- cel-mir-5547
- cel-mir-5549
- cel-mir-5550
- cel-mir-63
- cel-mir-73
- cel-mir-74
- cel-mir-77
- cel-mir-787
- cel-mir-80
- cel-mir-800
- cel-mir-8186-1
- cel-mir-8192
- cel-mir-82
- cel-mir-8204
- cel-mir-8211
- cel-mir-84
- cel-mir-86

Level 2: binding at a promoter supported by high-throughput data (8):
cel-let-7, cel-mir-2215, cel-mir-54, cel-mir-55, cel-mir-5551, cel-mir-56, cel-mir-60, cel-mir-8186-2

Transcription factor: fos-1 (Transcription factor fos-1)
